# Angiocentric glioma

Organism: Homo sapiens
Source: Orphanet rare diseases and associated genes

A rare diffuse glial neoplasm of the central nervous system characterized by a slowly progressing, grade 1 tumor usually arising in the cerebral cortex and/or brainstem, with tumor cells focally organized around the blood vessels in a distinctive pattern. Angiocentric glioma typically affects young patients and is clinically characterized by refractory seizures and headaches. Nearly all angiocentric gliomas exhibit MYB alterations (most commonly MYB::QKI fusion). Most cases are cured by surgical resection alone and the prognosis is usually favorable.

Associated genes (2):
- MYB (MYB proto-oncogene, transcription factor): part of a fusion gene, PMID:26829751
- QKI (QKI, KH domain containing RNA binding): part of a fusion gene, PMID:26829751

Identifier: ORPHA:251671
Parent terms: is a Glial tumor of neuroepithelial tissue with unknown origin; is a Pediatric gliomas, glioneuronal tumours, and neuronal tumours
